# ZNF273 (zinc finger protein 273)

Organism: Homo sapiens
Source: ChEA3 tissue library, lymphatic
Content: genes co-expressed with the factor in samples of this tissue

Co-expressed genes (300):
ETFBKMT, GDPGP1, RP11-583F2.1, RP11-2I17.1, ZNF713, ZBTB8B, ZNF26, LLNLF-187D8.1, FAM227A, TMEM145, RP11-44F14.1, HYPK, HNRNPA1P54, TRIM72, LRRC36, TSPAN10, MGAT4C, ZNF829, CDH7, ZNF382, AC010287.1, SLC35E3, RP11-307A17.2, RP11-354K4.1, OR51E2,
TRIM73, RP11-1016B18.1, ZNF431, SLC36A2, PCDHGB6, RP11-74M13.4, GALR1, CIMIP5, RIMS2, CYP27C1, RP1-296G17.3, SAG, SPATA31A7, ZFP42, DUSP28, CTD-2521M24.4, LRTOMT, SLITRK5, TAS2R4, GUSBP3, KRABD5, ZNF793, PDE4C, AC009967.3, LRRD1,
AL590235.1, ZNF283, TPH1, PGBD4, LCTL, METTL6, CCNB3P1, ZBTB8A, NANOG, AC019109.1, ZNF426, PTCHD1, RP11-566K19.12, ZC3H8, ELAVL2, INTS6, CTC-539A10.7, ZNF470, OPHN1, PMCHL1, RP11-586D19.1, RP11-347C12.3, CDV3P1, ZNF554, TERB1,
VPS53, PTENP1, MGC2752, RSBN1L, RP11-209M4.1, LDHBP1, SLC19A4P, GRM6, PPIL6, IGHVII-44-3, SLC15A1, RP1-34L19.1, RP11-77H9.1, MLANA, RP11-339B9.1, RP11-503N18.5, CYP20A1, SYNPO2L, CRX, RP11-617J18.1, IRAK1BP1, ZNF549, KCNK12, CFAP221, COA1,
ZNF766, CFAP97D1, HERC2P8, GLB1L3, HDIP1, AC005176.2, HERC2P5, CSPG4P12, OLA1P3, ZNF490, DISP2, DEPDC4, CTD-3105H18.14, KCNA7, BNIP3P37, E2F3P2, TERF1, MYT1L, ZNF70, IZUMO2, PCDHB11, HAP1, LINC03042, KCNMB2, ZCCHC7,
SACK1F, YWHAQP5, ATCAY, RP11-382D8.5, ATAD3C, MAEL, BOLL, METTL2B, BNIP3P28, CFAP107, MRPS17P1, ZNF667, EFCAB5, ZNF506, CCDC30, CEP126, ZNF157, MAST1, MORN3, KIF6, FAM228B, SPATA33, PLEKHD1, RPS20P22, RPSAP48,
MOBP, FOXL2NB, PDZD7, TRMT9B, TUT4, ZNF814, CLCC1, ZNF257, AC074019.2, SLC28A2, MIOX, IGHVII-30-43, GRK7, AC073065.3, RSKR, ZNF556, NPAP1P3, STPG1, AC008686.1, GOSR1, HNRNPA1P40, AL360294.1, XPNPEP3, SPATA31C1, IYD,
HTR3B, RP11-310N16.1, AL354828.1, RPS2P45, CTD-2206N4.4, CTD-2554C21.2, SSTR2, CDHR4, LRRC57, AC110926.4, AC016712.1, AC012454.4, MAPKAPK5, ZNF675, BEND2, RSPH3, ZNF326, TRMT10B, RP11-804M7.1, CEACAM22P, PRR19, ELOCP33, RP11-393I2.2, WNT9B, SYDE2,
RIC3, CYP4F8, ZFP14, TMPRSS11BNL, RP11-208P4.1, RP11-346I3.2, RAD51D, ZNF846, ST8SIA5, KRTAP9-6, RDH13, KLF2P4, ZNF430, SLC25A21, PCDHA4, DDX50P1, RP11-809N15.3, FBXW10, METTL21A, SMIM31, MYO3B, XXBAC-BCX105G6.12, ZNF93, LPO, ENSAP1,
GABPB2, SLC16A7, CELF4, GATC, RP11-294O2.1, LPAR4, HMGB1P21, RP3-340H11.2, ST18, TSSC2, ZDBF2, BCL11A, RO60, CFAP74, ZNF90P3, KPNA5, ASB11, ZNF90, FAAP24, ZNF347, L1TD1, RP11-820K3.2, RP5-1000K24.2, PALS2, KIAA2012,
FRG2, PCDH11X, P2RX5-TAX1BP3, ZNF141, ELMOD1, GSTT4, C2CD3, AGBL4, HMGB1P39, MYEF2, AC010886.2, RP11-490K7.4, FGF8, CNOT4, B3GNT6, ZNF587, FZD3, RP11-691N7.6, PCDHB9, DPYSL5, HSD17B13, AC005281.1, HAUS3, LRRC49, LYRM7,
RP11-386I23.1, PLA2G2C, RBM22P2, ZNF844, PGM5P2, ADAMTSL3, PABIR3, ZNF264, MPV17L, AMER2, ZYG11A, ATG10, PDE6A, GEMIN6, MED15P9, HNRNPA3P15, RPL21P135, LRRC10, KCNH6, MTCO1P25, ZNF599, RAD51B, CABP7, NANOGP1, TRAPPC2
